GO term: mitochondrial DNA metabolic process
Species: Arabidopsis thaliana
Database: Gene Ontology annotations
Description: The chemical reactions and pathways involving mitochondrial DNA.
Identifier: GO:0032042
Synonyms: mitochondrial DNA metabolism; mtDNA metabolic process; mtDNA metabolism
Parent terms: is a DNA metabolic process
Child terms with annotated genes: mitochondrial DNA replication (2); mitochondrial DNA catabolic process (1); mitochondrial DNA repair (2); mitochondrion DNA recombination (3)
Aspect: biological process
Evidence codes: IMP mutant phenotype

Genes annotated directly (1):
- MSH1 (MUTL protein homolog 1): acts upstream of or within, IMP PMID:12730382

Further genes annotated to more specific terms (6):
RECA3, AT1G18680, AT2G01440, AT1G31760, POLGAMMA2, POLGAMMA1
